Organism: Homo sapiens
Source: Probes & Drugs

Targets (5):
- AKT1 (AKT serine/threonine kinase 1): inhibitor; biochemical pActivity 9.4; cellular pActivity 9.4
- AKT2 (AKT serine/threonine kinase 2): inhibitor; biochemical pActivity 8.2; cellular pActivity 8.2
- AKT3 (AKT serine/threonine kinase 3): inhibitor; biochemical pActivity 10.0; cellular pActivity 10.0
- CYP2D6 (cytochrome P450 family 2 subfamily D member 6 (gene/pseudogene)): biochemical pActivity 4.69
- CYP3A4 (cytochrome P450 family 3 subfamily A member 4): biochemical pActivity 4.82

Compound: NTQ1062
